Gene set: polyol metabolic process
Species: Homo sapiens
Database: Harmonizome dataset GO Biological Process Annotations 2023
Description: The chemical reactions and pathways involving a polyol, any alcohol containing three or more hydroxyl groups attached to saturated carbon atoms. (Gene Ontology, GO_0019751)
Link: http://amigo.geneontology.org/amigo/term/GO_0019751
Set type: biological process
Association: gene-biological process associations from curated gene annotations
Measurement: association by literature curation

Genes (18):
IMPA1 IMPA2 INPP4A INPP4B INPP5A INPP5B INPP5J IP6K1 IP6K2 IP6K3 IPMK IPPK MINPP1 OCRL PPIP5K1 PPIP5K2 SLC5A3 SYNJ1
